Gene set: spermatid development (GO:0007286)
Species: Drosophila melanogaster
Database: FlyEnrichr library GO Biological Process 2018
Set type: genes annotated to a Gene Ontology biological process

Genes (26):
- Ack (Activated Cdc42 kinase)
- Adgf-A2 (Adenosine deaminase-related growth factor A2)
- aly (always early)
- Bruce (BIR repeat containing ubiquitin-conjugating enzyme)
- can (cannonball)
- Cby (Chibby)
- Cdc42 (Cell division cycle 42)
- Dlc90F (Dynein light chain 90F)
- EndoG (Endonuclease G)
- Exo84 (Exocyst 84)
- heph (hephaestus)
- mia (meiosis I arrest)
- Mst98Ca (Male-specific RNA 98Ca)
- Mst98Cb (Male-specific RNA 98Cb)
- nmd (no mitochondrial derivative)
- Pex10 (Peroxin 10)
- Pex12 (Peroxin 12)
- Pex2 (Peroxin 2)
- ProtA (Protamine A)
- ProtB (Protamine B)
- sa (spermatocyte arrest)
- Sec8 (Secretory 8)
- sktl (skittles)
- sns (sticks and stones)
- Vrp1 (Verprolin 1)
- WASp (WASp)
